Organism: Homo sapiens
Source: HGNC gene groups

Members (8):
- HDAC1 (histone deacetylase 1)
- RCOR3 (REST corepressor 3)
- RCOR1 (REST corepressor 1)
- KDM1A (lysine demethylase 1A)
- HDAC2 (histone deacetylase 2)
- PHF21A (PHD finger protein 21A)
- RCOR2 (REST corepressor 2)
- HMG20B (high mobility group 20B)

Gene group: CoREST complex subunits
The CoREST complex is a histone deacetylase (HDAC) complex. The HDAC1/2-interacting region of CoREST (RCOR1) is mapped to a 179-aa region containing a SANT domain, a domain found in other HDAC1/2-interacting proteins such as NCoR, MTA1, and MTA2. References: PMID:11171972, PMID:22560925, PMID:21049000, PMID:17085781.
Identifier: HGNC group 1386
Parent terms: subgroup of Class I HDAC complexes
